Organism: Homo sapiens
Source: miEAA, miRTarBase mature

microRNAs (1):
hsa-miR-181a-5p

microRNA set: PLCL2
